IgM deficiency
Homo sapiens, Enrichr library Rare Diseases AutoRIF ARCHS4 Predictions

Set type: genes associated with a disease
Resource: https://amp.pharm.mssm.edu/geneshot/

Genes (200):
ABCA7, ACAP1, ADAM8, ADCY7, ADGRE2, ADGRE5, AKNA, ALOX5, AOAH, AP5B1, APBB1IP, APOBR, ARAP1, ARHGAP25, ARHGAP27, ARHGAP30, ARHGAP4, ARHGAP45, ARHGAP9, ARHGEF1, ARRB2, ATP2A3, BCL3, BTN3A1, C5AR1,
CCDC69, CCDC88B, CCR1, CD37, CD4, CD48, CD53, CDC42SE1, CFP, CORO1A, CORO7, CSF2RB, CSK, CTSS, CYBA, CYTH1, CYTH4, DEF6, DENND1C, DOCK2, DOCK8, DOK3, DPEP2, EFHD2, EHBP1L1,
ELF4, EVI2B, FCGR2B, FERMT3, FGD2, FGD3, FGR, FMNL1, FNBP1, GBP2, GMIP, GNAI2, GPSM3, GRK2, GRK6, HCK, HCLS1, HLA-A, HLA-B, HLA-C, HLA-DMB, HLA-DRB1, HLA-E, ICAM3, IKZF1,
IL10RA, IL16, IL17RA, IL4R, IL6R, INPP5D, IRF1, IRF5, IRF9, ITGAX, JAK3, KLF13, LAPTM5, LCP1, LCP2, LGALS9, LILRB1, LILRB2, LILRB3, LIMD2, LITAF, LRCH4, LRRC25, LSP1, LYN,
MAN2B1, MAP4K1, MGAT1, MOB3A, MPEG1, MX2, MYD88, MYO1F, MYO1G, MYO9B, NADK, NBEAL2, NCF1, NCF1B, NCF1C, NCF2, NCF4, NCKAP1L, NFAM1, NFKB2, NLRC5, NOD2, OAS2, OGFR, OSCAR,
PARP10, PARP14, PARVG, PIK3AP1, PIK3CD, PIK3R5, PILRA, PLCB2, PLEKHO2, PPM1M, PPP1R18, PRKCD, PSD4, PSTPIP1, PTAFR, PTK2B, PTPN6, PTPRC, RAC2, RAPGEF1, RASAL3, RASGRP2, RASSF5, RCSD1, RELB,
RELT, RGS14, RHOG, RIN3, RPS6KA1, RUNX3, SASH3, SBNO2, SECTM1, SELPLG, SH3BP1, SHKBP1, SIGLEC9, SIPA1, SLC15A3, SMAP2, SPI1, STAT6, STX11, STXBP2, SUN2, SYK, TAGAP, TAP1, TBC1D10C,
TCIRG1, TEP1, TFEB, TGFB1, THEMIS2, TLR2, TLR8, TMC6, TMC8, TNFRSF14, TNFRSF1B, TNIP1, TRAF1, TRIM22, TRIM25, TYK2, TYMP, UBA7, UNC13D, UNC93B1, VASP, VAV1, VSIR, WAS, WIPF1
